# hsa-miR-484

Organism: Homo sapiens
Source: Harmonizome dataset TargetScan Predicted Nonconserved microRNA Targets
Set type: microRNA
Association: target gene-microRNA associations predicted using nonconserved miRNA seed sequences
Measurement: association by computational motif search

microRNA 484. microRNAs (miRNAs) are short (20-24 nt) non-coding RNAs that are involved in post-transcriptional regulation of gene expression in multicellular organisms by affecting both the stability and translation of mRNAs. miRNAs are transcribed by RNA polymerase II as part of capped and polyadenylated primary transcripts (pri-miRNAs) that can be either protein-coding or non-coding. The primary transcript is cleaved by the Drosha ribonuclease III enzyme to produce an approximately 70-nt stem-loop precursor miRNA (pre-miRNA), which is further cleaved by the cytoplasmic Dicer ribonuclease to generate the mature miRNA and antisense miRNA star (miRNA*) products. The mature miRNA is incorporated into a RNA-induced silencing complex (RISC), which recognizes target mRNAs through imperfect base pairing with the miRNA and most commonly results in translational inhibition or destabilization of the target mRNA. The RefSeq represents the predicted microRNA stem-loop. [provided by RefSeq, Sep 2009] (NCBI Entrez Gene Database, 619553)

Genes (523):
GOSR2 STX7 ZNF25 SMIM7 NEBL CCL11 GARIN5B SPDYA SCP2 PNRC1 RIPOR2 ADAM33 TRAT1 XKR9 LIN28B EPHA5 SNRNP200 ANO2 WASHC3 IL21R ATP6V0A2 SLC52A3 TENT5B TSGA10 PMEL
INKA2 MAP4K5 ZFR2 WFS1 PLEKHG4 EME1 NECTIN4 MBD1 MOB3C HERC2 PLCXD2 KCNJ14 CYB561D1 RFC5 ATRNL1 CDK9 ENY2 IGLON5 WNT2B CCDC77 WDR3 DUSP16 FBXO31 CASP2 ARSD
CHMP6 PIM3 PAX1 ASB6 TAF1L TSTD2 STARD3NL PKD2L1 AMPD2 DDX31 DIO1 CIMIP2C TPRX1 TOX2 RBM24 ZNF688 C3orf62 SHB TFF3 HR SORBS1 DENND2B ADGRE2 TOR3A FAM234A
ARHGEF19 ACHE ADORA3 PEX6 CCL18 RAPGEF3 MX2 CCL3 CASKIN2 CDKN2A ORAI2 CCL3L3 CCL3L1 EFHD2 PPP1R1A LAMB3 TCAF2 TCHP CFAP90 ARHGAP32 C19orf53 LNPK POLD4 UPK3BL1 PMPCA
OGDH ANKRD16 TBCD WWC1 PHYKPL EPX LRRC32 CEACAM21 PER1 B3GNT9 POLA1 DIO3 ZNF581 MAP10 SLC17A9 CDS1 RPL26 DCAF4 CCR9 ZMYND8 C11orf24 RSKR GRAMD1C TMEM130 TSPAN15
PCBP2 FLJ22184 CEACAM4 FIZ1 PDE7A GOLGB1 HPS4 CYP1A2 CARINH NTPCR ARFIP2 TNFRSF1A ZIC5 FAT2 ASXL1 CSK PHF8 PLA2G2F HINFP CLEC6A HK2 CCDC120 BET1 IGBP1 FUT9
CD86 ELK1 CRX PRKRIP1 APTX NDOR1 AIDA DNAJC5G CORO6 BFAR FAM110B SDHAF1 ATP1A2 AIRE PHETA2 SDC3 LYRM2 SPHK2 NUBPL KXD1 ZNF202 FLNB THUMPD2 CYS1 PLEKHA7
ATG9B RASGEF1A SLC6A12 TAOK2 CYP4F22 MARF1 OTOF ASB13 MAP6D1 EMC6 FLOT1 KHK SERPINF2 DKK2 HOXA11 CLCN4 ST6GALNAC1 IFI35 IRX4 UPF3A CASP3 CHI3L1 LASP1 DRD2 FAM120A
COG5 CLIC6 POU2AF1 KLF6 DTWD1 RPL22L1 ANGPT2 SEC23IP THBD DAPP1 HSH2D NRK CHFR EPB41L4A TOX4 CYB5R5 UAP1L1 PPME1 ZNF716 ZNF829 DHCR24 ZNF322 SOX5 DSG1 SENP1
GNL1 CSF1 SUSD2 SLC39A8 ZNF322P1 SLC71A1 UNC13C ZCCHC10 UMPS PTPRS ZSCAN22 NAA40 C22orf46P G0S2 ADM2 MED8 TARBP2 TTC23 PADI2 TNR ANAPC7 PLEKHF1 CNKSR3 PSTPIP2 OGFOD3
ST6GAL1 POLR2J3 ATXN7L1 GPR63 LGALS16 SETDB1 TMEM213 VHL TOMM5 PDGFA RNF125 PAX5 EIF3J HERC3 CHST11 GJD4 TACR1 TXNRD3 FAM3A DGAT1 ZBTB8B KRT74 ORMDL3 SEMA4D CCNL1
KRT34 RAC3 NEUROD4 JADE2 CLDN18 LDLR FAM167A COBLL1 FRZB TRIB1 SLC1A4 TINF2 ADAT2 TBC1D16 CTTNBP2NL NAF1 LZTS3 SLC30A2 S100P CARHSP1 ZNF512B STAM2 APEX1 APOOL RNF213
HTATIP2 CALHM1 SUFU NUP43 NUP54 NIPAL1 CTAGE1 FLVCR2 TRIM56 PNPO ZNF517 PPP3R2 OGG1 DNAJC12 ORC3 CYB5A GPSM1 QTRT2 DENR IL18BP PYGO2 TUFT1 CTSC TTLL3 TBC1D4
SEPHS1 CEP85 ARPC4-TTLL3 MIS12 MICU1 PRTG RECQL5 GCNT2 NGRN LPCAT1 SERF1B YAP1 SERF1A SLC6A2 GNA14 SLC35B2 RSAD1 NRG2 KRT35 CPLX3 DCAF4L1 COLQ NCAN PRDM2 CLPB
USP24 GP1BA SPSB4 NPY2R TTC38 CCDC142 DNPEP TGFBRAP1 HHIPL2 ZNF518B MED12L TRMT10B GCSAM CTU1 CELF3 ARL10 NSDHL IFNAR1 CNTNAP1 TK2 SVOP SUSD4 NADK TOB2 PTPN20
RIN1 C3orf38 CCL4L2 VNN2 SPRYD4 CNBP CST9 CCL4L1 RGS11 BRD9 LAMTOR1 ZC3HAV1 MAPRE2 B3GALT6 FILIP1 GPR26 C9orf72 ASPN MMP14 SLC25A27 CREM POT1 PIF1 TULP4 USP18
RUNX3 IPO4 PRRX2 TMEM184A NIBAN2 PHF23 FARP1 KDM4C LRRC58 IL17RD CCDC191 ENHO GDF9 COPS8 HNF1A RCBTB1 OVOL1 SFRP1 PMF1 REEP5 RMDN3 B3GLCT RASAL2 VPS37C LINC02693
AP4S1 SMYD5 PCDHA9 IPO11 ZNF587B KCNC1 NUP50 ETV6 COBL SLC17A1 KIF13B FBXO36 ADD1 SNX20 TCIM ZMIZ1 STAM TPD52L3 DLX4 TPPP ITIH4 FGF7 TRIM64B MYDGF ZNF696
CXCL13 TMCO5A FAM169A STMN1 SREBF2 SLC1A3 KRTAP5-9 VEGFB PPP6R3 TLK2 GALNT15 TRIM64 ACSM6 IRAK4 ZDHHC23 GFER TOMM40L TBC1D9B ACBD5 LRRC38 SYT13 GUCD1 PISD UBR2 DDX19A
FFAR2 RETREG3 DGCR2 ADD3 MLN CCDC152 ZKSCAN5 NDST3 SIT1 HMX2 BSDC1 COL20A1 CHRNA10 KIAA0513 EZH1 DAG1 PNPT1 HDHD5 RSPO4 CHRNB3 IL22RA1 NEO1 SGMS1 GAA FRMD4A
TSEN34 AP5Z1 CDCA5 KREMEN1 XKR8 GYG1 SLC4A5 CCKBR UNC45A PAFAH2 COG2 EXOSC5 LPIN1 LHPP LMAN2L SNX11 CLEC3A LINC02898 TEKT4P2 HMGCS1 TSPAN3 MECR CC2D2A

Link: http://www.targetscan.org/cgi-bin/targetscan/vert_70/targetscan.cgi?mirg=hsa-miR-484
